Organism: Homo sapiens
Source: MSigDB 2026.2.Hs, KEGG MEDICUS pathways

Members (23):
- PARVG (parvin gamma)
- ACTN4 (actinin alpha 4)
- LIMS1 (LIM zinc finger domain containing 1)
- FERMT3 (FERM domain containing kindlin 3)
- PARVA (parvin alpha)
- TLN2 (talin 2)
- PXN (paxillin)
- VCL (vinculin)
- LIMS2 (LIM zinc finger domain containing 2)
- SRC (SRC proto-oncogene, non-receptor tyrosine kinase)
- FLNB (filamin B)
- FLNA (filamin A)
- SPP1 (secreted phosphoprotein 1)
- VTN (vitronectin)
- TLN1 (talin 1)
- FERMT1 (FERM domain containing kindlin 1)
- FERMT2 (FERM domain containing kindlin 2)
- ITGB1 (integrin subunit beta 1)
- FN1 (fibronectin 1)
- ITGA5 (integrin subunit alpha 5)
- ACTN1 (actinin alpha 1)
- PTK2 (protein tyrosine kinase 2)
- PARVB (parvin beta)

Gene list: KEGG_MEDICUS_REFERENCE_INTEGRIN_ALPHAVBETA1_SIGNALING
Pathway Definition from KEGG: (FN1,VTN,OPN) -> ITGAV+ITGB1 -> (Adaptor,FAK,Src). Integrin alphaVbeta1 signaling. Pathway ID: N01982. Pathway type: Reference. Pathway class: nt06548 Integrin signaling.
Exact source: N01982
